Set: PMC11312688__F3
Species: Homo sapiens
Database: Harmonizome dataset PFOCR Pathway Figure Associations 2024
Description: Proposed Rearticulation of the Mechanism for Radiation-Induced Fibrosis: Initial radiation exposure initiates at least three distinct pathways (Pathway Figure Optical Character Recognition, )
Study: PMC11312688
Link: https://pfocr.wikipathways.org/figures/PMC11312688__F3.html
Set type: pathway
Association: protein-pathway associations extracted from figures in published literature
Measurement: association by literature curation

Genes (9):
DUOX2 NOX4 IL33 IFNG NOX3 NOX1 DUOX1 NOX5 SSB
